adenosine-tetraphosphatase activity
Canis lupus familiaris, Gene Ontology annotations

Catalysis of the reaction: adenosine 5'-tetraphosphate + H2O = phosphate + ATP + H+.

Identifier: GO:0047624
Parent terms: is a pyrophosphatase activity
Aspect: molecular function
Evidence codes: IEA electronic annotation

Genes annotated directly (1):
- PRUNE1 (prune exopolyphosphatase 1): enables, IEA
